Structure: ABplappaaa
Species: Caenorhabditis elegans
Database: Alliance of Genome Resources curated wild-type expression
Description: embryonic cell
Identifier: WBbt:0006577
Parent terms: is a embryonic cell

Genes expressed here (3):
- ten-1 (EGF-like domain-containing protein;Teneurin-1;Tox-GHH domain-containing protein): (Nematoda Life Stage, in situ reporter) PMID:15936327
- elt-6 (Transcription factor elt-6): (Nematoda Life Stage, in situ reporter) PMID:11532911
- egl-18 (Putative transcription factor egl-18): (Nematoda Life Stage, in situ reporter) PMID:11532911
